Organism: Mus musculus
Source: miEAA, NPInter mature

microRNAs (8):
- mmu-miR-138-1-3p
- mmu-miR-1190
- mmu-miR-137-3p
- mmu-miR-367-3p
- mmu-miR-326-3p
- mmu-miR-330-3p
- mmu-miR-155-5p
- mmu-miR-24-1-5p

microRNA set: Oxsr1
